Organism: Bos taurus
Source: Gene Ontology annotations
Aspect: cellular component
Evidence codes: IBA biological aspect of ancestor

Genes annotated directly (2):
- FERMT3 (FERM domain containing kindlin 3): is active in, IBA
- SORBS3 (sorbin and SH3 domain containing 3): is active in, IBA

Further genes annotated to more specific terms (133):
GSN, BCAR3, LPP, FLRT1, AJUBA, ASAP3, PAK1, MTSS2, TNS3, EPPK1, FLII, GRB7, HMCN1, PALLD, TGFB1I1, ITGB5, BCAR1, NEXN, PLEC, TRIM15, TLN1, TNS1, ITGB2, ACTN3, LIMD1,
CAV2, ARPC2, LPXN, ACTN2, AVIL, ITGA5, PIK3R2, LASP1, NRAP, ADAM17, ERBIN, ATAT1, MAP2K1, TNS4, MAPRE2, SHC1, TRIP6, IQGAP1, CASS4, FLRT2, NEDD9, NRP1, VASP, NOX4, COL17A1,
THSD1, ITGB6, SLC6A4, TES, ANXA6, ITGA1, GIT1, DIXDC1, ALOX15B, SORBS2, ACTN1, PARVG, LIMS2, RHOU, DAG1, ZYX, FERMT1, PRUNE1, ILK, ENAH, HCK, AMBRA1, PTPRA, PDLIM2, FAM107A,
FLRT3, MAPK3, ITGA11, VCL, CORO2B, LIMA1, ITGAV, SMPX, SLC9A5, DST, ITGB1, ACTG1, TNS2, GAK, DLC1, PTK2, ARHGAP26, PHLDB2, PARVA, LOC101905399, PPFIA1, EFNA1, PXN, EPHA2, CAV3,
PEAK1, LIMK1, FBLIM1, XIRP2, LIMS1, MISP, NPHS1, ZFYVE21, SYNE2, MAPK1, ADGRB1, ITGBL1, PARVB, ITGB3, ITGB4, SDC4, SRC, TEK, MSN, ITGB8, CAV1, PTPRC, SYNPO2, PTK2B, SORBS1,
SH3KBP1, PEAK3, TLN2, MYH9, BLOC1S6, WASF1, ACTB, MAP2K2

GO term: cell-substrate junction
A cell junction that forms a connection between a cell and the extracellular matrix.
Identifier: GO:0030055
Synonyms: cell-matrix junction
Parent terms: is a anchoring junction
Child terms with annotated genes: focal adhesion (126); muscle tendon junction (3); hemidesmosome (6)
